regulation of neurotransmitter levels
Homo sapiens, miEAA, miRPathDB GO Biological process mature

microRNAs (6):
- hsa-miR-101-3p
- hsa-miR-143-3p
- hsa-miR-146a-5p
- hsa-miR-205-5p
- hsa-miR-27a-3p
- hsa-miR-625-3p
